Organism: Homo sapiens
Source: HGNC gene groups

Members (3):
- POGLUT2 (protein O-glucosyltransferase 2)
- POGLUT1 (protein O-glucosyltransferase 1)
- POGLUT3 (protein O-glucosyltransferase 3)

Gene group: Glycosyltransferase family 90 (POGLUT)
Identifier: HGNC group 443
Parent terms: subgroup of Glycosyltransferases
